Disease: craniofacial-deafness-hand syndrome
Species: Mus musculus
Database: Alliance of Genome Resources disease annotations
Description: A syndrome characterized by a flat facial profile, hypertelorism, a hypoplastic nose with slitlike nares, and sensorineural hearing loss that has material basis in heterozygous mutation in the PAX3 gene on chromosome 2q36.1.
Identifier: DOID:0111336
Synonyms: CDHS; Sommer-Young-Wee-Frye syndrome
Parent terms: is a autosomal dominant disease; is a sensorineural hearing loss; is a syndrome; is a Multiple Abnormalities; is a Craniofacial Abnormalities
Evidence codes: IEA electronic annotation

Associated genes (1):
- Pax3 (paired box 3): implicated via orthology, IEA based on PAX3 (Hsa)
